Organism: Homo sapiens
Source: miEAA, miRTarBase mature

microRNAs (20):
hsa-miR-1323, hsa-miR-221-5p, hsa-miR-3187-3p, hsa-miR-3663-5p, hsa-miR-371a-5p, hsa-miR-371b-5p, hsa-miR-372-5p, hsa-miR-373-5p, hsa-miR-4435, hsa-miR-4701-5p, hsa-miR-4755-3p, hsa-miR-4781-3p, hsa-miR-548o-3p, hsa-miR-548s, hsa-miR-588, hsa-miR-6131, hsa-miR-616-5p, hsa-miR-6843-3p, hsa-miR-6848-3p, hsa-miR-760

microRNA set: SGSM1
